Set: long defecation cycle WBPhenotype:0000208
Species: Caenorhabditis elegans
Database: WormEnrichr library Phenotypes WormBase 2018
Set type: genes associated with a phenotype

Genes (34):
- dec-2
- mir-240 (ncRNA)
- inos-1 (Inositol-3-phosphate synthase)
- cyp-37A1 (CYtochrome P450 family)
- dyn-1 (Dynamin)
- dec-11
- clk-1 (NADPH-dependent 3-demethoxyubiquinone 3-hydroxylase, mitochondrial)
- dec-1
- C08A9.3 (SID1 transmembrane family member 1)
- itr-1 (Inositol 1,4,5-trisphosphate receptor itr-1)
- ubh-1 (Ubiquitin carboxyl-terminal hydrolase)
- sod-3 (Superoxide dismutase)
- haf-4 (ABC-type antigen peptide transporter)
- haf-9 (ABC-type antigen peptide transporter)
- nhx-2 (Na(+)/H(+) exchanger protein 2)
- mir-8203 (ncRNA)
- mir-786 (ncRNA)
- clk-3
- frh-1 (Frataxin, mitochondrial)
- kqt-3 (Potassium voltage-gated channel subfamily KQT member 1)
- sod-2 (Superoxide dismutase)
- ZK484.9 (ncRNA)
- ZK484.10 (ncRNA)
- cls-1 (Protein CLASP-1)
- cyp-33E1 (CYtochrome P450 family)
- hipr-1 (Huntington interacting protein related 1)
- calu-1 (EF-hand domain-containing protein;Reticulocalbin-3)
- clk-2 (Telomere length regulation protein clk-2)
- dec-12
- exc-15 (NADP-dependent oxidoreductase domain-containing protein)
- dec-7 (Defecation cycle abnormal dec-7)
- shn-1 (Protein shank)
- cyp-33C8 (CYtochrome P450 family)
- gon-14 (HAT C-terminal dimerization domain-containing protein)
